Organism: Mus musculus
Source: miEAA, miRPathDB GO Biological process mature

microRNAs (11):
- mmu-miR-125b-2-3p
- mmu-miR-133a-3p
- mmu-miR-133b-3p
- mmu-miR-148a-3p
- mmu-miR-148b-3p
- mmu-miR-152-3p
- mmu-miR-1960
- mmu-miR-201-5p
- mmu-miR-466n-3p
- mmu-miR-501-5p
- mmu-miR-669m-3p

microRNA set: cartilage development
